Organism: Homo sapiens
Source: Enrichr library Jensen DISEASES
Set type: genes associated with a disease
Resource: http://diseases.jensenlab.org/

Genes (12):
ACAA2, ACADL, ACADVL, CPT1B, CPT2, CRAT, CS, ETFDH, HADHB, IMPACT, SLC25A20, TEAD2

Gene set: Carnitine palmitoyltransferase II deficiency
